Organism: Homo sapiens
Source: Rat Genome Database disease ontology annotations
Evidence codes: IAGP association of genotype and phenotype

Genes annotated directly (2):
- ELP2 (elongator acetyltransferase complex subunit 2): IAGP from ClinVar PMID:25741868
- SLC6A17 (solute carrier family 6 member 17): IAGP from ClinVar; IAGP from OMIM; IAGP from ClinVar PMID:25741868

Disease: autosomal recessive intellectual developmental disorder 48
An autosomal recessive intellectual developmental disorder that has material basis in homozygous mutation in the SLC6A17 gene on chromosome 1p13.
Identifier: DOID:0081212
Synonyms: mental retardation, autosomal recessive 48; MRT48; PROGRESSIVE ESSENTIAL TREMOR-SPEECH IMPAIRMENT-FACIAL DYSMORPHISM-INTELLECTUAL DISABILITY-ABNORMAL BEHAVIOR SYNDROME; SLC6A17-RELATED CONDITION
Parent terms: is a autosomal recessive intellectual developmental disorder
